# nucleoside diphosphate kinase activity

Organism: Schizosaccharomyces pombe
Source: Gene Ontology annotations
Aspect: molecular function
Evidence codes: IBA biological aspect of ancestor; IEA electronic annotation; IMP mutant phenotype

Catalysis of the reaction: ATP + nucleoside diphosphate = ADP + nucleoside triphosphate.

Genes annotated directly (1):
- ndk1 (nucleoside diphosphate kinase Ndk1): enables, IMP (part of CTP biosynthetic process) PMID:7499258; IEA; IBA

Identifier: GO:0004550
Synonyms: nucleoside-diphosphate kinase activity
Parent terms: is a phosphotransferase activity, phosphate group as acceptor; is a nucleobase-containing compound kinase activity
